Gene list: 46,XY complete gonadal dysgenesis ORPHA:242
Species: Homo sapiens
Database: Enrichr library Orphanet Augmented 2021
Set type: genes associated with a disease
Resource: http://www.orphadata.org/

Genes (110):
- ACLY (ATP citrate lyase)
- ARHGAP11A (Rho GTPase activating protein 11A)
- ASPM (assembly factor for spindle microtubules)
- AURKA (aurora kinase A)
- AURKB (aurora kinase B)
- BIRC5 (baculoviral IAP repeat containing 5)
- BUB1 (BUB1 mitotic checkpoint serine/threonine kinase)
- BUB1B (BUB1 mitotic checkpoint serine/threonine kinase B)
- C1QL4 (complement C1q like 4)
- CAD (carbamoyl-phosphate synthetase 2, aspartate transcarbamylase, and dihydroorotase)
- CBX2 (chromobox 2)
- CCNA2 (cyclin A2)
- CCNB1 (cyclin B1)
- CCNB2 (cyclin B2)
- CCNF (cyclin F)
- CCT3 (chaperonin containing TCP1 subunit 3)
- CDC20 (cell division cycle 20)
- CDC25A (cell division cycle 25A)
- CDC25C (cell division cycle 25C)
- CDC45 (cell division cycle 45)
- CDC6 (cell division cycle 6)
- CDCA2 (cell division cycle associated 2)
- CDCA5 (cell division cycle associated 5)
- CDCA8 (cell division cycle associated 8)
- CDK1 (cyclin dependent kinase 1)
- CDT1 (chromatin licensing and DNA replication factor 1)
- CENPA (centromere protein A)
- CENPF (centromere protein F)
- CEP55 (centrosomal protein 55)
- CHEK1 (checkpoint kinase 1)
- CSNK2A1 (casein kinase 2 alpha 1)
- DEPDC1 (DEP domain containing 1)
- DEPDC1B (DEP domain containing 1B)
- DHH (desert hedgehog signaling molecule)
- DHX37 (DEAH-box helicase 37)
- DLGAP5 (DLG associated protein 5)
- DMRT1 (doublesex and mab-3 related transcription factor 1)
- DNMT3B (DNA methyltransferase 3 beta)
- DTL (denticleless E3 ubiquitin protein ligase adapter)
- DUSP9 (dual specificity phosphatase 9)
- E2F7 (E2F transcription factor 7)
- EIF4G1 (eukaryotic translation initiation factor 4 gamma 1)
- EME1 (essential meiotic structure-specific endonuclease 1)
- ESPL1 (extra spindle pole bodies like 1, separase)
- ETV4 (ETS variant transcription factor 4)
- EXO1 (exonuclease 1)
- FOXM1 (forkhead box M1)
- GINS1 (GINS complex subunit 1)
- GTSE1 (G2 and S-phase expressed 1)
- HASPIN (histone H3 associated protein kinase)
- HJURP (Holliday junction recognition protein)
- HROB (homologous recombination factor with OB-fold)
- INCENP (inner centromere protein)
- IQGAP3 (IQ motif containing GTPase activating protein 3)
- KDM1A (lysine demethylase 1A)
- KIF14 (kinesin family member 14)
- KIF18B (kinesin family member 18B)
- KIF20A (kinesin family member 20A)
- KIF23 (kinesin family member 23)
- KIF2C (kinesin family member 2C)
- KIF4A (kinesin family member 4A)
- KIF7 (kinesin family member 7)
- KIFC1 (kinesin family member C1)
- KPNA2 (karyopherin subunit alpha 2)
- LMNB2 (lamin B2)
- MAP3K1 (mitogen-activated protein kinase kinase kinase 1)
- MCM10 (minichromosome maintenance 10 replication initiation factor)
- MCM2 (minichromosome maintenance complex component 2)
- MCM3 (minichromosome maintenance complex component 3)
- MCM4 (minichromosome maintenance complex component 4)
- MCM7 (minichromosome maintenance complex component 7)
- MELK (maternal embryonic leucine zipper kinase)
- MEX3A (mex-3 RNA binding family member A)
- MKI67 (marker of proliferation Ki-67)
- MND1 (meiotic nuclear divisions 1)
- MSH6 (mutS homolog 6)
- MYBL2 (MYB proto-oncogene like 2)
- NCAPG (non-SMC condensin I complex subunit G)
- NEK2 (NIMA related kinase 2)
- NR0B1 (nuclear receptor subfamily 0 group B member 1)
- NR5A1 (nuclear receptor subfamily 5 group A member 1)
- NUF2 (NUF2 component of NDC80 kinetochore complex)
- ORC1 (origin recognition complex subunit 1)
- PAICS (phosphoribosylaminoimidazole carboxylase and phosphoribosylaminoimidazolesuccinocarboxamide synthase)
- PBK (PDZ binding kinase)
- PFAS (phosphoribosylformylglycinamidine synthase)
- PIMREG (PICALM interacting mitotic regulator)
- PKMYT1 (protein kinase, membrane associated tyrosine/threonine 1)
- PLK1 (polo like kinase 1)
- PLK4 (polo like kinase 4)
- PRC1 (protein regulator of cytokinesis 1)
- PRMT1 (protein arginine methyltransferase 1)
- RAC3 (Rac family small GTPase 3)
- RAD54L (RAD54 like)
- RECQL4 (RecQ like helicase 4)
- SOX9 (SRY-box transcription factor 9)
- SRY (sex determining region Y)
- TEAD4 (TEA domain transcription factor 4)
- TEDC2 (tubulin epsilon and delta complex 2)
- TICRR (TOPBP1 interacting checkpoint and replication regulator)
- TIMELESS (timeless circadian regulator)
- TOP2A (DNA topoisomerase II alpha)
- TPX2 (TPX2 microtubule nucleation factor)
- TRIM28 (tripartite motif containing 28)
- TRIP13 (thyroid hormone receptor interactor 13)
- TROAP (trophinin associated protein)
- TTK (TTK protein kinase)
- TYMS (thymidylate synthetase)
- UHRF1 (ubiquitin like with PHD and ring finger domains 1)
- WT1 (WT1 transcription factor)
